Gene list: PMC10358203-CAM4-12-14851-s006.xlsx-Down Pathway2Protein-Gene Name
Species: Homo sapiens
Database: Enrichr library Rummagene signatures
Study: PMC10358203
Set type: gene sets mined from supplementary tables of open-access papers
Resource: https://rummagene.com/

Labelled down (568):
AASS ABAT ABCC2 ABCC6 ACAA1 ACAA2 ACAD8 ACADL ACADM ACADS ACADSB ACAT1 ACAT2 ACE ACE2 ACMSD ACO1 ACO2 ACOT1 ACOT2 ACOT4 ACOT7 ACOX1 ACOX2 ACSL1
ACSM2A ACSM2B ACSM3 ACSS1 ACSS3 ACTA2 ACTN4 ACY1 ADCY5 ADH1A ADH1B ADH1C ADH5 ADSS1 AFMID AGMAT AGPAT3 AGXT AGXT2 AHCY AIFM1 AIPL1 AK2 AK3 AK4
AK4P3 AKR1A1 AKR7A2 AKR7A3 AKR7L ALAD ALDH1B1 ALDH1L1 ALDH2 ALDH4A1 ALDH5A1 ALDH6A1 ALDH7A1 ALDH8A1 ALDH9A1 ALDOB ALPL AMT ANK2 ANPEP AOC1 AOC3 AOX1 APOA1 APOA2
APOA4 APOB APOC1 APOC3 APOE APOH ARG2 ARPC1A ASL ASPA ASPDH ASS1 ATP12A ATP1A1 ATP1A2 ATP1B1 ATP5F1A ATP5F1B ATP5F1C ATP5F1D ATP5ME ATP5MF ATP5MG ATP5MGL ATP5PB
ATP5PD ATP5PF ATP5PO ATP6V0A1 ATP6V0A4 ATP6V0D1 ATP6V1A ATP6V1B1 ATP6V1B2 ATP6V1C1 ATP6V1C2 ATP6V1D ATP6V1E1 ATP6V1F ATP6V1G1 ATP6V1G2 ATP6V1H AUH BAIAP2 BBOX1 BCKDHA BCKDHB BCL3 BDH1 BDH2
BHMT2 BST1 C5 C6 C7 C8A C8G C9 CA2 CACNA2D1 CADM1 CALB1 CALD1 CALML3 CAMK2G CASQ2 CASR CASTOR1 CAT CBR3 CBR4 CCN2 CD34 CD46 CD55
CDH1 CDH5 CES2 CFD CFH CFHR1 CFHR2 CGNL1 CHDH COA4 COA6 COL14A1 COL15A1 COL18A1 COL1A1 COL1A2 COL2A1 COL3A1 COL4A1 COL4A2 COL6A1 COL6A2 COL6A3 COQ6 COQ7
COX20 COX4I1 COX5A COX5B COX6B1 COX6C COX7A1 COX7A2 COX7A2L COX7A2P2 COX7C COXFA4 CPT1A CPT2 CRAT CRYL1 CST3 CUBN CYB5R1 CYBRD1 CYC1 CYP17A1 CYP4A11 CYP4A22 CYP4F3
DAB2 DAO DARS2 DBT DCN DCXR DDC DES DGLUCY DHODH DHRS4 DHRS4L1 DHRS4L2 DHTKD1 DLAT DLST DMGDH DPP4 DPYS DUSP9 EARS2 ECH1 ECHDC1 ECHS1 ECI1
ECI2 EHD1 EHD3 EHD4 EHHADH ENPEP ENPP6 ENTPD5 EPHX1 EPHX2 F11 F9 FABP1 FABP3 FABP4 FAH FAHD1 FARS2 FBP1 FECH FH FHIT FLNA FMO1 FMO4
FMO5 FN1 FOLR1 FTCD FXYD2 GALM GATM GCDH GCSH GDA GGH GGT1 GGT2P GGT3P GGT5 GGTLC1 GGTLC2 GGTLC3 GLDC GLS GLUD1 GLUD2 GLYAT GLYCTK GM2A
GNA11 GNG12 GNPDA1 GOT2 GPD1 GPT GPX3 GRHPR GSTA1 GSTA2 GSTA3 GSTA5 GSTM3 GSTZ1 HADH HADHA HAGH HAO2 HGD HIBCH HMGCL HMGCS2 HNMT HOGA1 HPD
HPGD HSD11B2 HSD17B10 HSD17B8 HSPA2 HSPA9 HSPD1 HSPG2 IDH1 IDH2 IDNK IGF2 IQGAP2 IRAG1 ITGA1 IVD IYD KCNJ15 KHK KMO KNG1 KYAT3 KYNU L1CAM L2HGDH
L3HYPDH LAMA5 LAMB2 LAP3 LDHB LDHD LRP2 LTBP1 LUM LYZ MAOA MAOB MAPT MARS2 MCCC1 MCCC2 MCEE ME3 MECOM MGAM MGST1 MIOX MMAB MME MMUT
MOCS1 MPST MRPL17 MRPS2 MT-ATP8 MT-CO2 MT-ND1 MT-ND2 MT-ND3 MT-ND5 MT-ND6 MT1X MT2A MTERF1 MTHFS MTTP MYH10 MYH11 MYL9 MYLK NADK2 NAGLU NAPRT NAPSA NAT8
NAT8B NCALD NDUFA10 NDUFA11 NDUFA12 NDUFA13 NDUFA2 NDUFA5 NDUFA6 NDUFA7 NDUFA8 NDUFA9 NDUFAB1 NDUFB1 NDUFB10 NDUFB11 NDUFB2 NDUFB3 NDUFB4 NDUFB5 NDUFB6 NDUFB7 NDUFB8 NDUFB9 NDUFS1
NDUFS2 NDUFS3 NDUFS4 NDUFS5 NDUFS6 NDUFS7 NDUFS8 NDUFV1 NDUFV2 NDUFV3 NHERF1 NHERF2 NPC2 NQO1 OAT OGDH OGDHL OXCT1 OXSM PAH PATJ PC PCCA PCCB PCK1
PCK2 PCYOX1 PCYT2 PDE1A PDGFRB PDHA1 PDHB PDSS2 PECAM1 PFKL PHGDH PHYH PIP5K1A PIPOX PKLR PLAT PLCG2 PLCL1 PLG PPA2 PPIF PPP1R14A PRKG1 PRODH2 PSAT1
PSMB5 PSMB7 PTGDS PXMP2 QDPR QPRT RAP1GAP RARS2 RASA4 RASA4B RDX RENBP REV1 REXO2 RGN ROR1 RPE RPEL1 RRAS RRAS2 SARDH SAT2 SCNN1G SCO2 SDC1
SDHA SDHB SDHC SELENBP1 SERPINA5 SERPINC1 SERPIND1 SERPINF1 SERPINF2 SFRP1 SH3GL2 SHMT1 SHMT2 SIRT3 SLC1A5 SLC22A2 SLC22A5 SLC22A8 SLC23A1 SLC25A10 SLC25A20 SLC25A4 SLC25A5 SLC27A2 SLC2A2
SLC2A5 SLC33A1 SLC34A3 SLC36A2 SLC37A4 SLC3A1 SLC3A2 SLC44A2 SLC4A4 SLC51B SLC5A1 SLC6A19 SOD1 SORD STX11 SUCLA2 SUCLG1 SUCLG2 SUOX SYF2 SYNPO TFAM THY1 TKFC TMLHE
TNXA TNXB TST TTR TUBA4A TXN2 TXNRD2 UAP1L1 UGT1A10 UGT1A6 UGT1A7 UGT1A8 UGT1A9 UGT2A3 UGT2B10 UGT2B11 UGT2B15 UGT2B17 UGT2B28 UGT2B4 UGT2B7 UPB1 UQCR10 UQCR11 UQCRB
UQCRC1 UQCRC2 UQCRFS1 UQCRFS1P1 UQCRH UQCRHL UQCRQ VARS2 VDAC2 VNN1 VTN VWF WNT16 XPNPEP2 XYLB ZNF266 ZNF561 ZNF562
